DrugBank Drug Targets
Organism: Homo sapiens
Source: Harmonizome
Sets of proteins targeted by drugs by manual literature curation

PRKCA, PRKCD (Ingenol Mebutate)
SLC7A11, SLCO1A2 (Tauroursodeoxycholic acid; A bile acid taurine conjugate that has formula C26H45NO6S. (Chemical Entities of Biological Interest Ontology, CHEBI_80774))
CYP1A2, TOP2A (Enoxacin)
OAT (Gabaculine; An organonitrogen compound that has formula C7H9NO2. (Chemical Entities of Biological Interest Ontology, CHEBI_29585))
PTPN1 (Compound 9)
PDE5A (OSI-461)
FFAR4 (TNX-355)
HRH1 (Aceprometazine)
GLTP, PRSS1 (Hexane; An unbranched alkane containing six carbon atoms. (Chemical Entities of Biological Interest Ontology, CHEBI_29021))
SHMT1 (5-Hydroxymethylene-6-Hydrofolic Acid)
SLC16A10, SLC7A5 (D-Leucine; The D-enantiomer of leucine. (Chemical Entities of Biological Interest Ontology, CHEBI_28225))
ENOX2 (Phenoxodiol)
AKR1B1 (Fidarestat(Stereoisomer))
CYP2D6, XDH (Nitrofural)
SLC22A11, SLC22A6, SLC22A8 (Caprylic acid)
TACR1 (GW 597599)
CYP2E1, GRIN2A, GRIN2B, GRIN3A (Felbamate)
CYP2A6, CYP2B6, CYP2C19, CYP2E1, TPO (Methimazole; A member of the class of imidazoles that it imidazole-2-thione in which a methyl group replaces the hydrogen which is attached to a nitrogen. (Chemical Entities of Biological Interest Ontology, CHEBI_50673))
PRKCB (O-Phosphoethanolamine; The ethanolamine mono-ester of phosphoric acid, and a metabolite of phospholipid metabolism. This phosphomonoester shows strong structural similarity to the inhibitory neurotransmitter GABA, and is decreased in post-mortem Alzheimer's disease brain. (Chemical Entities of Biological Interest Ontology, CHEBI_17553))
ABCG2, ATP4A, CYP1A1 (Rabeprazole; A sulfoxide that has formula C18H21N3O3S. (Chemical Entities of Biological Interest Ontology, CHEBI_8768))
PDE10A (6,7-DIMETHOXY-4-[(3R)-3-(2-NAPHTHYLOXY)PYRROLIDIN-1-YL]QUINAZOLINE)
ADSS1 (6-O-Phosphoryl Inosine Monophosphate)
KIF11 (Monastrol; A member of the class of thioureas that is 3,4-dihydropyrimidine-2(1)-thione substituted by a 3-hydroxyphenyl group at position 4, a methyl group at position 6 and a ethoxycarbonyl group at position 5. (Chemical Entities of Biological Interest Ontology, CHEBI_75382))
IGHG1 (N-(P-CYANOPHENYL)-N'-DIPHENYLMETHYL-GUANIDINE-ACETIC ACID)
CYP2B6 (1-(biphenyl-4-ylmethyl)-1H-imidazole)
PTPN1 (5-(4-METHOXYBIPHENYL-3-YL)-1,2,5-THIADIAZOLIDIN-3-ONE 1,1-DIOXIDE; A thiadiazolidine that has formula C15H14N2O4S. (Chemical Entities of Biological Interest Ontology, CHEBI_45928))
RARA (Isotretinoin; A retinoic acid that is all-trans-retinoic acid in which the double bond which is alpha,beta- to the carboxy group is isomerised to Z configuration. A synthetic retinoid, it is used for the treatment of severe cases of acne and other skin diseases. (Chemical Entities of Biological Interest Ontology, CHEBI_6067))
MAT1A (3-Oxiran-2ylalanine)
ABCB1, CYP1A1, HRH1 (Tesmilifene)
RARA, RARB, RARG, RXRA, RXRB, RXRG (Adapalene; An adamantane that has formula C28H28O3. (Chemical Entities of Biological Interest Ontology, CHEBI_31174))
